AMP metabolic process
Caenorhabditis elegans, Gene Ontology annotations

The chemical reactions and pathways involving AMP, adenosine monophosphate.

Identifier: GO:0046033
Synonyms: AMP metabolism
Parent terms: is a purine ribonucleotide metabolic process; is a purine ribonucleoside monophosphate metabolic process
Child terms with annotated genes: AMP biosynthetic process (5)
Aspect: biological process
Evidence codes: IBA biological aspect of ancestor; IEA electronic annotation

Genes annotated directly (5):
- ampd-1 (AMP deaminase): involved in, IBA
- F38B2.4 (Adenylate kinase isoenzyme 1): involved in, IEA
- F38E11.6 (Adenylate kinase): involved in, IBA
- let-754 (Adenylate kinase): involved in, IEA
- ZK673.2 (putative adenylate kinase isoenzyme ZK673.2): involved in, IBA

Further genes annotated to more specific terms (5):
adk-1, adsl-1, adss-1, aprt-1, ndx-4
